Organism: Homo sapiens
Source: DoRothEA, low-confidence levels D and E
Confidence scale: A (highest, curated) to E (lowest, predicted from motifs or co-expression)

Confidence E, positive mode of regulation (714):
AAAS AARS2 AARSD1 ABHD16A ACAA1 ACAD10 ACBD4 ACD ACOT8 ACSF3 ACTR5 ACY1 ADAM9 ADAMTS13 ADCK5 AGAP3 AGAP4 AGAP6 AGAP9 AGBL2 AGER AHSA2P AKAP17A AKAP8L ALDH1B1
ALKBH6 ANAPC2 ANAPC7 ANKMY1 ANKRD13D ANKRD16 ANKRD23 ANKRD24 ANKRD54 ANKS3 ANKZF1 ANO6 AP1G2 AP2A2 AP4B1 AP4M1 AP5Z1 APBA3 APBB3 APTX ARAF ARCN1 ARFGAP1 ARFGAP2 ARHGAP33
ARHGEF1 ARID3B ARL1 ARL16 ARL6IP4 ARMH1 ARPP19 ARRDC1 ASPSCR1 ATAT1 ATF6B ATG4B ATP13A1 AUP1 AZI2 B3GAT3 B4GALT7 BACC1 BAIAP2L2 BANP BBS1 BCAT2 BCS1L BGLAP BICRA
BORCS8 BRAT1 BRF1 BRICD5 C14orf93 C15orf40 C19orf25 C1orf159 C1orf35 C1QTNF6 C20orf204 C2CD2L C3orf62 C6orf163 CA5A CACTIN CALU CAPN10 CAPN3 CAPS CAPZA2 CARD14 CARS2 CATSPERG CATSPERH
CBY1 CC2D1A CC2D1B CCAR2 CCDC12 CCDC154 CCDC157 CCDC159 CCDC17 CCDC22 CCDC24 CCDC47 CCDC57 CCDC61 CCDC88B CCHCR1 CCNL2 CCNY CCS CDAN1 CDC50A CDK10 CDK11A CDK5RAP1 CDK5RAP3
CDK9 CDRT4 CDV3 CENATAC CENPT CEP131 CEP164 CEP43 CEP95 CES4A CFAP298 CFAP410 CFAP92 CHKA CHKB CHKB-CPT1B CHMP1A CHMP4A CHRNA10 CHTF18 CIAO3 CLASRP CLDN15 CLK2 CLK3
CLTC CNKSR1 CNOT3 CNOT9 CNPY2 CNTROB COG7 COL9A2 COMMD3 COMMD4 COPS7B COQ4 COQ8B CORO7 CPNE1 CPT1B CRAMP1 CRYGS CSAD CSDE1 CSNK1A1 CSNK2B CUL9 CXXC1 CYTH2
D2HGDH DALRD3 DCAF15 DCAKD DCST2 DDTL DDX39B DDX51 DDX56 DECR2 DEF6 DENND4B DENND6B DGAT1 DGCR6 DGKQ DHRS1 DHX16 DHX34 DHX58 DIS3L2 DMAP1 DNAJC17 DNAJC4 DNAL4
DNASE1L2 DPH7 DRC12 DRD4 DRG2 DTX2 DUS1L DXO DYNC2I2 DYNLT2 E4F1 ECHDC2 EDC3 EGLN2 EIF2B5 EIF3A EIF4G2 ELMO3 ELMOD3 EMC9 EME2 ENDOV ENGASE ENKD1 ENTPD2
ENTR1 EP400P1 ERCC1 ERCC5 ESS2 EXD3 EXOSC10 FAAH FAAP100 FAAP20 FAHD2B FAM131A FAM193B FAM229A FAM3A FASTK FBF1 FBXL12 FBXL6 FBXL9P FBXW5 FCSK FHIP1B FHIP2B FITM1
FZR1 G3BP2 GAK GALT GBA2 GDI1 GDPGP1 GGA1 GGA3 GLI4 GNS GPATCH1 GPHRB GPR108 GPR35 GPS1 GPS2 GPT GRIPAP1 GRK2 GSDMB GSDMD GTF3C5 GUSB HAUS5
HDAC10 HDAC6 HDHD3 HEXD HGH1 HINFP HYAL1 IARS2 IDUA IFT122 IFT43 IGHMBP2 IGSF8 IKBKB ILKAP INAFM1 ING5 INO80E INPP5E INPP5K INTS11 INTS15 IP6K2 IQCC IRF3
ITGB1 IZUMO4 KAT2A KAT8 KCTD13 KHDC4 KIF22 KIFC2 KMT5C KPNA3 KRI1 KXD1 L3MBTL2 LAMC1 LAMP2 LAMTOR4 LAPTM4A LBHD1 LCAT LCN12 LEAP2 LEMD2 LIME1 LIN7B LLGL2
LMBR1L LMF2 LMNTD2 LPAR2 LRP5L LRRC27 LRRC37A2 LRRC75B LUC7L LZTR1 MAN2C1 MAP2K2 MAPK8IP3 MAPRE1 MATCAP1 MAU2 MBD1 MDM4 MEF2B MEN1 METAP1D METTL25B METTL3 MIB2 MIGA2
MIIP MKS1 MMS19 MOB2 MOGS MOK MORN1 MOV10 MRNIP MROH6 MRPL23 MRPL28 MRPL38 MRPL53 MSANTD1 MSANTD2 MSTO1 MTA1 MTDH MTFR1L MTG2 MTHFSD MTMR14 MUS81 MUTYH
MXD3 MYH3 MYL5 MYO15B MZF1 NAA10 NAA60 NADSYN1 NAT9 NAXD NCKAP1 NCKIPSD NCOA4 NDOR1 NDUFA11 NDUFA13 NDUFV1 NEIL1 NELFA NFKBID NISCH NME3 NOL12 NOMO2 NOSIP
NOXA1 NPEPL1 NPIPB11 NPIPB4 NPIPB5 NPRL2 NPRL3 NR1H3 NR6A1 NSUN6 NT5C NTN5 NUBP2 OGFR OGG1 OSBPL7 OSGEP OTUB1 OTUD5 OXER1 P4HTM PABPN1 PAIP2 PAN2 PARP10
PAXX PCBP4 PCED1A PCGF3 PCP2 PCYOX1L PGAP2 PGAP3 PGGHG PHKA2 PHKG2 PHLDB3 PHPT1 PHYKPL PI4KB PICK1 PIDD1 PIGQ PIN1 PLA2G6 PLEKHJ1 PMF1 PMFBP1 PMPCA PNKP
PNPLA6 POFUT2 POGZ POLD4 POLG2 POLL POLM POLR2H POLRMT POP5 PPCDC PPFIA3 PPM1M PPOX PPP1R12C PPP1R16A PPP1R35 PPP1R37 PPP1R3E PPT2-EGFL8 PRKRIP1 PRMT7 PRNP PRPF3 PRPF31
PRR14 PRR22 PRR3 PSME3IP1 PTCD1 PTCD3 PTOV1 PTPN11 PTPN18 QTRT1 RAB40B RAB40C RAB4B RABEP2 RAD9A RANGRF RASSF1 RASSF7 RBCK1 RBM10 RBM14-RBM4 RBM39 RBM5 RCE1 RECQL
RECQL5 REX1BD RFNG RGL2 RHBDD3 RHOT2 RIBC1 RING1 RNASEH2C RNF11 RNF166 RNF215 RNF25 RPS6KB2 RRP8 RSRP1 RXRB SAFB2 SAPCD1 SAXO4 SCLY SCNN1D SCRN2 SCX SEC23A
SEL1L SERHL2 SETD4 SF3A2 SFI1 SGSM2 SGSM3 SGTA SH2B1 SH3GLB1 SH3GLB2 SHARPIN SIGIRR SIRT3 SIRT6 SIRT7 SKIC2 SLC12A9 SLC13A5 SLC25A28 SLC25A29 SLC26A6 SLC27A1 SLC27A5 SLC35H1
SLC66A1 SLC75A1 SMAP1 SMARCD3 SMG9 SMPD2 SMPD3 SMPD4 SNAP29 SNAPC4 SNRNP35 SNRNP70 SPATA33 SPDYE5 SPG7 SPOUT1 SPPL2B SPRN SRRT SS18L1 SSH3 ST7L STARD3 STAT2 STK11
STK11IP STK25 STRADA STX16 STX18 STXBP2 SUGP1 SUPT7L SYCE2 SYMPK SYNC TAF1C TAFAZZIN TARS2 TAX1BP1 TBC1D10A TBCD TCF25 TCIRG1 TEKTIP1 TELO2 TEN1-CDK3 TEPSIN TEX22 TGOLN2
THAP3 THBS3 THOC1 TIGD1 TJAP1 TMCO6 TMEM116 TMEM134 TMEM161A TMEM175 TMEM205 TMEM219 TMEM222 TMEM234 TMEM259 TMEM260 TMEM42 TMEM86B TMEM91 TMEM94 TMUB2 TNFRSF14 TNFRSF25 TP53I13 TPCN1
TPRA1 TRA2A TRADD TRAPPC14 TRAPPC2L TRIM11 TRIM41 TRMT1 TRMT2A TRMU TRPM4 TRPT1 TSC2 TSC22D4 TSEN54 TSLIG3C TSNAXIP1 TTC21A TTC31 TTLL3 TUBGCP2 TUBGCP6 TUT1 TVP23C TXNRD1
TXNRD2 TYK2 U2AF1L4 UBXN11 UCKL1 ULK3 UNK USF1 USP20 USP21 VAMP7 VILL VPS28 VPS9D1 WASHC1 WBP2NL WDR24 WDR54 WDR59 WDR83 WDR90 WFIKKN1 WRAP73 XAB2 XPNPEP3
XRCC3 YJEFN3 YJU2B ZBTB17 ZDHHC1 ZDHHC8 ZFAND2B ZFTRAF1 ZFYVE27 ZGLP1 ZGPAT ZMIZ2 ZMYM6 ZNF133 ZNF169 ZNF18 ZNF202 ZNF276 ZNF282 ZNF335 ZNF385C ZNF44 ZNF444 ZNF446 ZNF556
ZNF692 ZNF700 ZNF76 ZNF763 ZNF775 ZNF783 ZNF785 ZNF789 ZNF814 ZNF839 ZNF862 ZNF875 ZNHIT1 ZSCAN18

Transcription factor: ZBTB48 (zinc finger and BTB domain containing 48)
